Cell type: Cancer stem cell, Prostate
Species: Homo sapiens
Database: CellMarker 2.0
Papers: Selective expression of CD44, a putative prostate cancer stem cell marker, in neuroendocrine tumor cells of human prostate cancer. The Prostate 2009 (PMID 19189306) | Effect of CD133/prominin-1 antisense oligodeoxynucleotide on in vitro growth characteristics of Huh-7 human hepatocarcinoma cells and U251 human glioma cells. Oncology reports 2009 (PMID 19724856) | Gamma-tocotrienol as an effective agent in targeting prostate cancer stem cell-like population. International journal of cancer 2010 (PMID 20617516) | Characterization of sphere-propagating cells with stem-like properties from DU145 prostate cancer cells. Biochimica et biophysica acta 2011 (PMID 21277911) | 17-Beta-estradiol induces neoplastic transformation in prostatic epithelial cells. Cancer letters 2011 (PMID 21353741) | Prominin-1 (CD133) Expression in the Prostate and Prostate Cancer: A Marker for Quiescent Stem Cells. Advances in experimental medicine and biology 2012 (PMID 23161082) | Targeting cancer stem cells in solid tumors by vitamin D. The Journal of steroid biochemistry and molecular biology 2014 (PMID 25460302) | Expression of hepatocyte growth factor in prostate cancer may indicate a biochemical recurrence after radical prostatectomy. Anticancer research 2015 (PMID 25550581)
Tissue: Prostate
Condition: normal

Marker genes (15):
- ABCG2 (ATP binding cassette subfamily G member 2 (JR blood group)): experiment (PMID 21353741)
- ALDH-1: experiment (PMID 25460302)
- CD24 (CD24 molecule): experiment (PMID 21277911, 25460302)
- CD44 (CD44 molecule (IN blood group)): experiment (PMID 19189306, 20617516, 21277911, 21353741, 25460302, 28083789, 29104488)
- CD49: experiment (PMID 25460302)
- CXCR4 (C-X-C motif chemokine receptor 4): experiment (PMID 21353741, 25460302)
- EPCAM (epithelial cell adhesion molecule): experiment (PMID 25460302)
- EZH2 (enhancer of zeste 2 polycomb repressive complex 2 subunit): experiment (PMID 29104488)
- HGF (hepatocyte growth factor): experiment (PMID 25550581)
- Integrin alpha2beta1: experiment (PMID 21277911, 21353741)
- ITGA2 (integrin subunit alpha 2): experiment (PMID 29104488)
- POU5F1 (POU class 5 homeobox 1): experiment (PMID 29104488)
- PROM1 (prominin 1): reported as CD133; experiment (PMID 19724856, 20617516, 21353741, 23161082, 25460302, 28083789, 29104488, 29775627)
- PSCA (prostate stem cell antigen): experiment (PMID 29104488)
- TACSTD2 (tumor associated calcium signal transducer 2): experiment (PMID 29104488)
